Organism: Homo sapiens
Source: Harmonizome dataset COMPARTMENTS Text-mining Protein Localization Evidence Scores
Set type: cellular component
Association: protein-cellular component associations from automated text-mining of biomedical literature
Measurement: association by text-mining

Genes (35):
TYR, TYRP1, MLPH, OCA2, RAB27A, MYO5A, PMEL, MREG, BLOC1S6, RBSN, CANX, MYO7A, RAB11B, AP3B1, RAB43, HMGA2, MNT, GDI2, RAB27B, KTN1, GIPC1, LYST, MYO5B, PAH, RPH3A,
SCARB2, LAMP1, MITF, ATP12A, ATP4A, APC, RACK1, RAB3A, BCS1L, HNF1A

Gene set: melanosome membrane
The lipid bilayer surrounding a melanosome. (Gene Ontology, GO_0033162)
